Organism: Homo sapiens
Source: Harmonizome dataset Sanger Dependency Map Cancer Cell Line Proteomics
Set type: cell line
Association: gene-cell line associations by differential expression of genes across cell lines
Measurement: protein expression by mass spectrometry

Higher abundance (100):
CKAP2, CYFIP1, UBAP1, BIRC5, CORO1A, INCENP, MCM6, TERF2IP, SUZ12, NCK1, CSK, SYK, BPNT1, PLEKHF2, MCM2, MVD, FAM107B, LOC102723922, LRRC40, AURKB, F5, EZR, SNU13, FKBP5, MED26,
GGA2, EMC6, NTF3, ACTR2, GALNT3, RPA1, RFC1, SWAP70, DSN1, DAZAP1, DPH3, SUPT16H, NCBP1, KIN, RPA2, TGM3, RFC3, TANK, DIS3, SRRT, NEK9, TXN2, SHROOM3, XPNPEP1, APOC2,
KIFC1, ANKZF1, HAT1, PTCD1, FPGS, NT5C3A, KIF22, MFF, UBE2G1, MCM4, TK1, PFAS, AFF2, MEMO1, MCM3, SMAD5, GRB2, LAMA1, RFTN1, BPGM, EHD1, PNRC1, RAP1GDS1, CYFIP2, LONP1,
CRLF3, MCM5, COL6A1, TPP2, CDCA8, CCNA2, PARP1, IPO5, ENOPH1, TUBA4A, ASNS, MCM7, TACC3, PLEKHF1, CSF3, IMPDH1, APBB1IP, DUT, PSMG1, INTS9, STRBP, U2AF2, TNFAIP8, DCK, CDS1

Lower abundance (98):
AAK1 ABHD16A ACADVL ALDH7A1 APMAP ARL14EP ARMCX3 ASAH1 ATAD2 ATL3 BCAP31 C12orf57 CALCOCO1 CAMSAP1 CDH1 CIP2A CNOT12 COA3 CTSD DCP2 DNAJC3 DNMBP DNTT DST EHBP1L1
EIF1AX EMC7 EMC8 ERI3 ETHE1 FMR1 GALNT2 GHITM HMGN5 HSP90B1 IRF2BPL LOC101929615 LPCAT4 MALSU1 MAPKAPK2 MARCKS MFN2 MINPP1 MMGT1 MTR NCSTN NDUFA12 NDUFA2 NDUFA5 NDUFA6
NDUFB7 NDUFB8 NDUFS2 NDUFS8 NENF NIPSNAP3A NPC2 OR8B8 OXLD1 PCYT1A PGRMC1 PHC2 PIBF1 PNKD POFUT1 PRKCSH PSAP PXN PYGO2 RAB2B RBM19 RIGI RNASEH1 RRBP1 RTN3
RTN4 S100A11 SGPL1 SLC25A24 SLC27A4 SLC29A2 SOX6 ST14 STOM SULF2 TJAP1 TM9SF2 TOMM20 TOMM22 TRIM4 TRIP11 TRIP6 TXNDC12 UACA UQCRC1 UQCRQ WASF3 YIPF6

Set: EB-3
cell line derived from Burkitt's Lymphoma Tumour (Cell Model Passports, SIDM00793)
Link: https://cellmodelpassports.sanger.ac.uk/passports/SIDM00793
